Thyroid
Homo sapiens, Harmonizome dataset BioGPS Human Cell Type and Tissue Gene Expression Profiles

A two-lobed endocrine gland found in all vertebrates, located in front of and on either side of the trachea in humans, and producing various hormones, such as triiodothyronine and calcitonin. (BRENDA Tissue and Enzyme Source Ontology, BTO_0001379)

Set type: cell type or tissue
Association: gene-cell type or tissue associations by differential expression of gene across cell types and tissues
Measurement: gene expression by microarray

High expression (1078):
RNF170, PPP1R13B, CRABP1, TG, LRP2, SOD3, FOXE1, COQ4, HOOK2, TMEM267, LAYN, CLIC3, FNDC1, GAL3ST3, KRT7, CPQ, RIOX2, FZD1, CDC50B, SLC5A5, KCNJ16, ZBED2, INPP5J, MSANTD2, MMP15,
CLN5, DBP, ACADL, TPO, PRKX, TMC4, GRIN2C, DIO1, DIO2, GINM1, ENTREP1, ERLIN2, IRS1, CA3, RGL3, SLC20A2, LRRC2, PAX8, AKT2, C11orf52, TMEM245, ZFYVE1, QTRT1, SNHG14, SLC26A4,
SLC26A7, IYD, MAL2, ENPP1, IFT140, PLVAP, HHEX, LIPG, LTBP4, MBD6, RAB11B, CLDN3, FGFRL1, ID4, MRPL38, PTH, RTL8A, C11orf71, RAB36, RAB34, TFF3, BCAM, KCNQ1, TNFRSF11B, PHKB,
KCND1, WDR24, TMCO4, HIRA, DRC3, ZDHHC1, SDC2, CSGALNACT1, TSHR, MBIP, SLC4A11, CYB5D2, USP40, UNC119B, ZFYVE21, IMPACT, RRBP1, SELENON, ID3, EYA2, NT5C2, OGFOD3, CDH1, SCYL1, ACVR1,
TRIM45, ABHD12, ZNF580, TSC2, OBSL1, MATN2, ZHX1, APPL1, KRIT1, ACKR3, DCTD, ZFAND2B, LTBP3, KDR, ATP9B, WWOX, TMEM184C, CAAP1, ASAH1, BHLHE41, EEF2, NIPSNAP2, GNPTG, NT5C3B, MAN2B2,
ATP6AP2, CITED2, UST, GPAA1, PDIA3, MTCH1, FAM234A, SORD, ZNF771, TM2D2, SACM1L, BCAP29, SELENOF, MZF1, CTSB, PRUNE1, TXNDC15, TMT1A, SLC5A3, GUSBP3, MAGT1, DNASE2, GLT8D1, BSPRY, EBAG9,
SPSB2, AFAP1L2, IFT25, CLBA1, UFL1, CAV2, CD24, DPP7, ZNF432, PRDX5, TXNL1, STK25, SPG7, MPPED2, VSIG2, PPIC, ZNF140, NALF2, TLE2, NUDT14, IVD, UTP14C, CLIP1, SKI, SMOC2,
HSPA5, ADCY9, BMPR1A, EEF1AKMT3, NDUFA5, SLK, PEX7, PPDPF, DAP, ADGRG1, PPFIBP2, ECRG4, KIT, OCLN, ESAM, EGR2, PPP1R14C, COL9A3, ACTN3, RFNG, SMR3B, CDH16, CLCNKB, ALG12, PDE8B,
CORO6, METTL25B, TMEM125, CA4, BMP8A, BPIFA2, NKX2-1, KLHL36, SOAT2, MYH1, EPHA3, FAM50B, SSR3, TEAD4, DEPTOR, COG7, ARHGAP6, FAM3A, ARMCX5, GPRC5C, SNX1, STXBP3, PPARGC1A, PRR15L, FAM13A,
SH3BGRL2, ATN1, NR3C2, PRSS16, PCYOX1, PAIP1, GOLGA8H, RPL8, SLC12A8, LAMA5, VEGFA, GLB1L2, UBXN6, SEMA4B, ZIM2, PHYHD1, SNX5, DGCR2, CREG1, ID1, PRKCI, JOSD2, PHF2, TRIB1, SORBS2,
CHMP2B, ARMCX2, NUP54, EXOC6, SDHD, FCGBP, DUOX1, GALNT18, ITM2B, WWP1, GSTT1, FAIM, TMEM50B, TMEM129, RBM23, LMAN2, AGRN, ECHDC2, CCDC47, ACAD8, SLC25A15, MAN1C1, ZSCAN18, DAPK2, MT1F,
CYB561, SCFD1, PDIA4, MAP4K3, ABHD14B, NUCB1, POLI, PLPP3, TSPAN31, ADGRA3, STARD13, NEU1, IRF2BPL, CCNO, TM9SF1, SLC1A1, TRIP6, NUDT22, CDC73, RAP1GAP, CRELD2, PGF, BMP7, MINDY1, CYGB,
VEGFB, CCDC28A, DMXL1, TMEM9B, HSD17B6, CALCA, KLHL41, GFOD3P, GATAD1, MTARC2, CASQ1, TNNT1, GLT8D2, ADGRL2, SLN, LRP5, HTN1, SALL1, CERS4, CLIC6, CLIC2, KCNJ15, SULT1C2, HTN3, PYGM,
MYOZ1, GRM2, VEGFC, RPP25, ATP2A1, TPM3, AP1M2, MYBPC2, MYBPC1, TNNT3, TNNI2, HOMER2, MYL11, ECI1, MYOT, PPP1R16A, TNNC2, MYH2, PGAP3, PRSS8, DHRS12, SLC17A5, PRY, ZMAT4, PDE1A,
ACTA1, SAV1, PLA2G7, LATS2, SLC33A1, LEMD2, ST7, TMED7, DHX29, EML1, HOXC5, RRAGD, GSN, GTF3C1, KCTD10, EPCAM, EIF2AK3, PIK3C2A, LYRM9, ITIH5, BRAT1, CHMP5, G6PC3, PTPRM, CRTAC1,
DUOX2, TTC28, ASMTL, SCPEP1, ZNF512B, INO80B, TPM2, PLS3, RAB1A, TMEM243, NHERF4, ATP13A3, NFU1, SLC33A2, PRPSAP1, ALDH9A1, VAPB, MET, SLC35D2, CST5, SLX4, TOM1L1, POR, TASP1, SNTA1,
SLC25A6, SDF2L1, TMEM80, RGS5, MRPS26, SUMF1, PKNOX1, PAPOLG, NUDT6, RUSF1, ALG5, PPCS, FAM174B, KCNAB1, CDC14B, CMYA5, HGD, SLIT3, SSPN, MRPL53, CHMP3, ZFP36L2, TMEM161A, IGFBP7, PEF1,
NUPR1, YJU2, CDS1, CPXM1, TMEM14B, SGMS1, FUNDC2, TLE5, DRICH1, C19orf25, SLC38A10, SMG6, FRMD4B, THNSL2, ZNF219, KRCC1, ATF2, CA6, FHIP2B, SLC2A4RG, ABHD11, HEBP1, MYO5C, HSD17B8, CNKSR1,
RASSF4, SNX33, PATZ1, SCLY, STRN3, CAVIN2, ADSS1, MSRB2, WDR25, CTNNAL1, CWH43, TMEM115, DNAL4, TSPAN12, ARHGEF5, LY75, LTBP2, CKM, C8ORF60, IL17RC, PDGFRL, RAB17, MACROD1, MB, TCAP,
CKMT2, MUC7, CST2, STARD10, EMCN, MYL2, MYL3, MYL1, STC1, NEB, TNNI1, SMPX, MYH7, STATH, IL11RA, TNNC1, PGLYRP1, SUCNR1, TRPM4, HOMER3, UBXN11, LIMK2, ZNF32, RHBDD2, TMEM123,
NID2, IFI6, KTN1, UBE3B, DUSP14, GGT5, LGMN, PYGB, ZDHHC8, ZNF79, SLC35B1, CST4, PIGT, XAB2, MYO1D, DBN1, RETSAT, TMEM128, SOX18, TTN, E4F1, PGRMC2, PLXNB2, PTPN13, SCAMP4,
FZD6, DMPK, ZZZ3, NMRK1, SPINT2, ABHD14A, ATP1A1, ARFGEF2, CCDC24, FNBP1L, SMCO4, EPM2AIP1, PHYH, APMAP, PXDC1, TMEM147, CTDNEP1, CELSR1, MICU2, COL14A1, FDX1, LZTFL1, FHL1, TMEM8B, RBPMS,
PHPT1, METRN, LYSET, AFG2B, RNF128, MEIS3P1, LUC7L2, CCND1, CTSO, MTR, TMED3, MAFB, OGDH, ZBTB48, SCRN2, ISLR, VPS4B, MOCS2, SMAD6, ERBB2, SNX4, ACBD4, WDR45, DCPH1, NRAP,
XIRP1, CDC42BPB, TUBD1, DRC11, FYCO1, MPG, ZMYND11, ARHGAP29, CRIP2, TTI1, TMOD4, PEPD, NICN1, HES1, SGPL1, TSPAN4, DDRGK1, DSG2, HSP90B1, WDR13, AKAP8L, VPS18, RBM42, BDH2, AGL,
ADGRF5, WFS1, HEXA, RAB29, SLC35A2, CETN2, KLK15, VGLL4, CRELD1, RPH3AL, CDK10, SARS2, FARS2, GJA4, IFT27, SFRP2, ACTN2, WFDC2, CST1, CST6, ZBED3, RAMP2, B3GALNT1, ECHDC3, PDLIM3,
COQ10A, LCAT, TBX3, CNNM4, BCL2, MPPE1, PLOD2, MED22, TOGARAM1, SP2, DMAP1, CD81, NHLRC2, NUMA1, ADPRS, NECTIN3, EPB41L4B, TPT1, TMEM54, HNRNPLL, DHX40, SKIC8, HNRNPUL1, SSH3, CD34,
TP53I13, TMEM134, DNAJC30, PIGG, NFE2L2, UBE2J2, COPRS, SBF1, CBR4, AKT1S1, GAA, DPM3, ISCA2, FAM86B1, CYP27B1, NPY1R, SULF1, PCCA, GPS1, CLDN8, PRR4, DHRS7, NR1D2, ANAPC13, ATP5F1D,
CD164, SHOX, TLX3, EFEMP1, SSU72, OR12D3, HIBCH, SLCO2A1, NLE1, ZNF280D, UBXN8, TMBIM1, RNF14, VSTM4, TPST2, NECTIN2, FAAH, MXRA5, EPOR, THAP7, NINJ1, TPSG1, SNX2, SLC43A3, STX12,
AFF1, ITGA3, MARCHF5, PKN2, ARFGAP3, AUH, PMF1, PKIA, SUCLG2, PYROXD1, THBD, GPER1, RXYLT1, RPS15, GRHL2, EPHA1, NDUFB7, RIPK4, KDM4B, JUP, FBXO38, ODR4, TMEM222, APH1A, TBC1D17,
CHMP1A, SLC25A42, GRAMD4, CSRP3, SYF2, SCAND1, SMAD4, VSIG10, SUCLA2, GPX3, EID1, NDUFC2, STAU1, HACL2, ARHGEF16, MAEA, TMEM94, ITGAV, F2R, MED16, IPCEF1, ZC3H14, ANAPC2, ISCU, SLC35A3,
OPN1SW, PBXIP1, ATG10, PRDM12, SCNN1A, TCTN1, WDR4, SSX7, CC2D1A, FKBP10, GOLGA8B, PDHA2, CPVL, SMAD7, ACOX2, KRT13, LRTOMT, PEMT, CDH5, INHBB, RYR1, E2F6, HYI, NINL, CLDN4,
TTC12, ELMO3, ADAMTS13, ABL1, OPRK1, CHMP4C, RASIP1, KCNK13, FKBP2, PIP, SLC2A10, JTB, PLAC1, HMG20B, DLG5, CORO1B, ESRP1, SLC9A8, TSEN34, SFTPD, ACCS, ACACB, CSRP2, TACC2, AIG1,
EVA1B, AHDC1, ACSF2, OCRL, ACADM, OR2B2, PTPN9, CSDE1, TAPBPL, MRPL20, SRSF8, KRTAP6-3, SEPHS1, CIRBP, HSD17B4, DSTN, GDNF, TSPAN1, ZNF768, TMEM185B, FPGT, PLEKHO2, PLA2G2E, KDM8, NTN1,
EFEMP2, CNDP2, CA5BP1, RCBTB1, KLHL22, COPZ2, SLC16A8, FBXL15, ADAM9, AMIGO3, FMR1, PKNOX2, TAS2R13, EDN3, CYBRD1, FAM20B, PYCR3, PCDHB6, CATSPERB, PCNP, CSAD, APLP2, LRRC41, CD320, AKT1,
MED23, LYVE1, FAHD2A, DSP, PRMT3, UBE2E3, IL33, NFRKB, EFNA4, HAS1, FARP1, GSTO2, CHST1, CALCRL, CLPTM1, MGAT1, CLDN5, SNED1, CAB39L, ACSS3, LGR4, SLC35A5, INTS10, PCDHA6, TPMT,
DYNC2I2, APOLD1, MCTP2, MT1G, CRYGA, RAB4A, SLC39A4, TMEM168, AGRP, PLCB4, SPAG16, EVC, RYK, KXD1, IL36G, TPRA1, GPT, SPMAP2, NAA40, DRAP1, TRIP10, RBM47, EPS8L1, KLF9, FBXL5,
NTRK2, TBL3, AK1, FAM90A1, ALX4, VLDLR, THRB, SCNN1G, MCCC2, JMJD7, ANO1, COMMD7, SETD6, RAMP3, FBXO3, MAGED2, MYOC, DOCK6, IDUA, HIBADH, ENO3, SPRR3, HSPB7, ANXA3, TIE1,
RAB25, PARP3, CCN3, RAB2A, CCDC80, MAN2C1, H2BC17, TNXB, LAMP1, ASL, FAM50A, OCEL1, CASP7, DERA, YY1, PTGER1, PLSCR4, ENG, FOXN1, VTI1B, P3H4, UBE3A, BAIAP2L2, INSL6, VKORC1,
DVL1, TJP2, CMAHP, SOX1, CACNB1, BOLA1, EIF2B2, GUCY1B2, AHCYL2, MMP27, FBXW5, CRLF1, GDF10, GLB1, RGS16, ERN1, RCBTB2, ZFTRAF1, ARMCX1, SCNN1B, ZFYVE9, RPL3L, SLC45A2, BBS1, TM2D1,
ARL1, COQ8A, SDAD1, MRPL40, DNAJB9, NSUN7, CLDN16, SMR3A, TRAPPC9, GTF2F1, KLHDC8B, NEK4, SEMA7A, ZHX3, FOXD3, PELI3, GNB2, STAG1, XCR1, POU3F3, FN3K, HS6ST1, SELENBP1, KCTD14, SLC35E3,
ABCC9, KRT84, ATF6B, LUZP4, NME7, ZMAT1, AKIP1, IFNAR1, TMEM231, SAT1, LMX1B, SMPDL3B, DNASE2B, SREK1, ITSN2, FNTA, CALR, NAGLU, RXFP3, POU5F1P3, BMP2, ARHGDIA, IL22, NAA80, NR1I3,
PCDHGA9, CCN1, VPS37B, TVP23B, ESRRG, TMED10, WDR11, DYNC2I1, TTC23, ST8SIA2, ZSCAN31, RIPK1, CLEC3B, FFAR3, UPF3A, CHRNB1, TOB2, TAF11, FOSB, UNC50, MLNR, CREBL2, COLEC11, HERPUD1, PRDM16,
REN, SPATA20, SLC39A14, TCF7L1, ZNF593, OR6A2, IFNA5, SLC10A3, LTC4S, DARS1, FGF16, IFNA14, RAI2, GNG12, RER1, FGF3, COX7A1, MARCHF7, CLEC1B, CAPZA2, TKFC, CD248, ARFGAP1, GRIN2D, ZNF446,
EIF1AX, RAB7A, CHCHD5

Low expression (521):
FADS2, COLGALT1, GPR162, AKAP7, FBXW11, CYP4F12, COA1, IMPDH1, NHLH1, ACLY, CD19, SLF2, RUFY2, MTOR, SH3BP1, NLGN3, MUC3B, FANCF, CCNJ, CLEC4F, EXOC4, CNOT9, CCNF, NBR2, SFXN1,
KIAA1143, BTF3L4, ZNF585A, COMMD3, CCDC125, UBQLN1, ATP5MF, ZNF181, DOCK10, ERICH1, NEK1, KCNAB2, CAGE1, ZNF668, STK38, LOC254896, UBE2L6, TLK2, TTBK2, ZNF646, ADAP1, GCNT4, EXOSC9, SLF1, RC3H2,
RBM4, DTNBP1, STMN1, SAAL1, HERC4, PTPRN, ANP32CP, VTI1A, AHSA1, TBC1D31, SETD5, PTRH2, SPATA22, ANKRD24, CCDC88C, CREB3L3, XPO6, SBNO1, XPO7, TBC1D22B, MYSM1, GPC5, INTS3, USP4, CFAP53,
ADAM32, UBR1, CELF3, TRIM13, NAPG, STK32B, SMU1, ATP6V1F, ARHGAP17, STAMBPL1, ASIC1, BOD1L1, NCAPG2, TXLNGY, USP12, AKIRIN2, YOD1, RSPO2, RPL32, HDAC9, SNRPC, EAF2, NR2C2, PHF6, ARHGAP12,
PPHLN1, DIRC1, TMEM268, DCTN5, AGXT2, LIG4, NPRL2, FOXN3, RICTOR, ZNF385B, SND1, MRPL47, PARP1, TMX3, RFX7, IGSF9B, PPIH, RABGEF1, NCOA7, ADGRD2, TTC13, SLC8A2, ACAP1, TMPRSS11A, CCNY,
XG, ANAPC1, MMGT1, REPS1, SRPK2, C14orf39, WFDC8, RNLS, HPCAL4, KNL1, PA2G4, TCP1, ITGA9, MSL3, ANKRD30B, EIF2AK4, CWC15, ETV7, RCSD1, VEPH1, MND1, SNRPD2, EIF2S1, GABARAPL3, TUBB,
UQCC2, GEMIN5, SUSD1, ZNF594, TNNT2, ANO8, HDDC3, GPAT4, ILRUN, ZNF317, ARMCX4, HORMAD1, CELF4, SAMD14, FOXA3, SEC14L2, RNF25, APC2, AAAS, BRI3BP, PRDM15, FRA10AC1, YARS2, MTHFD1L, RAB2B,
KLHL17, HOXC9, ATXN7, SPTY2D1, RAB8B, CEP95, TBC1D14, CDC5L, COMTD1, KCNB1, KLF7, PBRM1, PRSS54, GAS2, NEDD1, KRTAP3-3, TREX1, SPAG11A, POLR1C, PRTN3, MED10, HEMGN, KLHL7, SCYL2, PGPEP1,
GPHN, LIN9, CSPP1, GNPNAT1, SMAP2, AKNA, TSEN15, SLC35B2, UBE2N, CNOT6, RIOK1, DCUN1D5, RGS22, SNX15, JKAMP, INF2, MGARP, TMEM117, CENPV, PSMD13, SMCHD1, CWC27, ANKRD17, CCDC14, ABTB1,
MIB1, TEPSIN, GRPEL2, PNKD, DIP2B, GNG7, EXOSC3, MPHOSPH6, NCOA1, DEUP1, UCMA, GFOD1, DROSHA, LRRC58, ECT2, ITGAL, BTBD16, AP3M1, CERKL, FABP2, HTT, SACK1D, GOLM2, RPF2, ASAP1,
EML4, KIF21A, CCP110, CPSF2, BRINP3, NXPH3, TSLIG1, MEX3B, EFR3B, PYHIN1, RASGRP2, H4C3, ZNF124, UBLCP1, STIP1, SCRT1, FOXP2, WASF1, ZRANB2, GRAMD1A, NSUN2, RPS11, RPUSD3, MRPL10, MTMR11,
RGS18, CEP20, FSTL5, CYB5B, MAP2, YLPM1, OMA1, RBM11, NDC80, LZIC, GNAI2, LRRC28, ATAD1, RARS2, CPLX1, ZFP90, CEMIP, AEBP2, GP1BB, MFSD12, ALKBH2, NKIRAS1, OBSCN, MRPL18, MYBL2,
ARB2A, ZNF436, DPP10, AP4B1, SMIM3, CEP85L, EMSY, NXPE3, SACS, NUDT9P1, PNMA3, PLEKHG2, MGA, CHAC2, SUPT16H, PCDH10, KDM2B, NUDT5, DNAH17, GSKIP, BIRC6, CEBPE, ATP1B3, NTPCR, NOTCH1,
VPS8, GRIPAP1, VTA1, USP24, UGT2B10, CHD8, UHRF1, CNGB3, SDK2, BAZ1B, SFXN3, LOC93622, POLE4, PPP2R2C, AGO4, ACSS1, IREB2, CSMD2, TMEM120A, PBDC1, EPSTI1, PXK, CCDC88B, FAM76B, IGSF21,
RPL38, JPT1, GCNT2, ADAMTSL4, RNF135, TMEM185A, ZNF195, ABI3, SLC37A2, LENG1, TUBA3C, HNRNPL, TOR1AIP2, CCDC187, CIT, GBP5, ZFP91, PITHD1, TMEM69, CYP11B2, CPEB2, ZFC3H1, CKS2, ZNF559, LST1,
RFXAP, PLA2G12B, B3GNT5, PDE7A, ZNF678, TBC1D2, WDR75, ATP1B2, SCAF4, PREX1, ADCY3, UHMK1, DYNC2H1, ANGPTL6, RBM17, UBE2T, KPNA6, FMN1, SIGLEC17P, MRPS22, AUTS2, PACSIN1, GBP4, PBX2, TOMM40L,
TUBA1C, GSX2, TIGD2, LINC00479, SUPT20H, CTNNBL1, CSK, TARS3, FEM1A, MCTP1, ZUP1, ZCCHC7, ATP8B2, BBC3, ZNRF2, USP6NL, FERMT3, SLC7A1, PIGM, PCBD2, SNHG12, PPM1A, PAN3, LIX1L, FCRLB,
CPLX2, GAB4, GNGT2, CNOT1, HERC6, H2AC21, ACTR1A, RBX1, RPL23A, SLC35B4, PRDM8, PSG11, ATG16L2, FRMD4A, PRKG1, OR7E5P, YARS1, MASTL, ALS2, PROK2, AK7, ABRACL, RCL1, HUWE1, LYAR,
B3GAT2, TTC39C, SMAGP, GATAD2B, CENPH, RNF122, RIC1, YPEL2, MSANTD4, TRNT1, RAP2A, C1QTNF4, BORCS5, MRPL1, PFDN4, FAM219B, SNRNP48, PPM1M, C6orf136, PRKCB, RCC1, NLRC5, MAP10, IFIT1B, VPS13B,
DCAF12, STAB2, ASB17, PSMB7, ADAT2, ZNF256, GBA2, ADAMTS9, TUBA1B, TADA1, SYTL2, GPR108, IL2RG, CARD9, VPS37A, COL24A1, DCP2, SLC25A21, DOCK5, ARHGAP30, CSRNP3, ARHGAP10, FLVCR1, AGBL2, CPSF3,
CABP7, SP8, DSCR8, NRSN1, TMC7, LCLAT1, EPB41, DLG4, SUSD3, PRKAG1, PPM1K, TBC1D23, SGCZ, ZNF485, RELCH, CDH8, ACAP3, ZC3H4, TBC1D20, SYCP3, CCAR1
